isradipine pharmacodynamics pathway
Homo sapiens, Rat Genome Database Pathway Ontology annotations

The pathway of isradipine-target interaction and of the biochemical or physiological responses to drug. The drug is a calcium channel blocker, particularly the L-type channel, used for the treatment of high blood pressure.  Genetic variations can cause differences in the response of the organism to the drug.

Identifier: PW:0001974
Parent terms: is a isradipine drug pathway
Evidence codes: EXP inferred from experiment

Genes annotated directly: EXP from SMPDB (60):
- ABCC8 (ATP binding cassette subfamily C member 8)
- ABCC9 (ATP binding cassette subfamily C member 9)
- ADRB1 (adrenoceptor beta 1)
- AGTR1 (angiotensin II receptor type 1)
- ALG10B (ALG10 alpha-1,2-glucosyltransferase B)
- ATP1A1 (ATPase Na+/K+ transporting subunit alpha 1)
- ATP1A2 (ATPase Na+/K+ transporting subunit alpha 2)
- ATP1A3 (ATPase Na+/K+ transporting subunit alpha 3)
- ATP1A4 (ATPase Na+/K+ transporting subunit alpha 4)
- ATP1B1 (ATPase Na+/K+ transporting subunit beta 1)
- ATP1B2 (ATPase Na+/K+ transporting subunit beta 2)
- ATP1B3 (ATPase Na+/K+ transporting subunit beta 3)
- ATP1B4 (ATPase Na+/K+ transporting family member beta 4)
- ATP2A2 (ATPase sarcoplasmic/endoplasmic reticulum Ca2+ transporting 2)
- CACNA1C (calcium voltage-gated channel subunit alpha1 C)
- CACNA1G (calcium voltage-gated channel subunit alpha1 G)
- CACNA1H (calcium voltage-gated channel subunit alpha1 H)
- CACNA2D2 (calcium voltage-gated channel auxiliary subunit alpha2delta 2)
- CACNB1 (calcium voltage-gated channel auxiliary subunit beta 1)
- CALM1 (calmodulin 1)
- CHRM2 (cholinergic receptor muscarinic 2)
- DLG1 (discs large MAGUK scaffold protein 1)
- FXYD2 (FXYD domain containing ion transport regulator 2)
- HCN4 (hyperpolarization activated cyclic nucleotide gated potassium channel 4)
- ITPR1 (inositol 1,4,5-trisphosphate receptor type 1)
- KCNA5 (potassium voltage-gated channel subfamily A member 5)
- KCND3 (potassium voltage-gated channel subfamily D member 3)
- KCNE1 (potassium voltage-gated channel subfamily E regulatory subunit 1)
- KCNE2 (potassium voltage-gated channel subfamily E regulatory subunit 2)
- KCNH2 (potassium voltage-gated channel subfamily H member 2)
- KCNIP2 (potassium voltage-gated channel interacting protein 2)
- KCNJ11 (potassium inwardly rectifying channel subfamily J member 11)
- KCNJ2 (potassium inwardly rectifying channel subfamily J member 2)
- KCNJ3 (potassium inwardly rectifying channel subfamily J member 3)
- KCNJ4 (potassium inwardly rectifying channel subfamily J member 4)
- KCNJ5 (potassium inwardly rectifying channel subfamily J member 5)
- KCNJ8 (potassium inwardly rectifying channel subfamily J member 8)
- KCNK1 (potassium two pore domain channel subfamily K member 1)
- KCNQ1 (potassium voltage-gated channel subfamily Q member 1)
- MYLK (myosin light chain kinase)
- PLCB1 (phospholipase C beta 1)
- PLN (phospholamban)
- PRKACA (protein kinase cAMP-activated catalytic subunit alpha)
- PRKAR1A (protein kinase cAMP-dependent type I regulatory subunit alpha)
- RYR2 (ryanodine receptor 2)
- SCN5A (sodium voltage-gated channel alpha subunit 5)
- SLC8A1 (solute carrier family 8 member A1)
- SNTA1 (syntrophin alpha 1)
- SNTB1 (syntrophin beta 1)
- SNTB2 (syntrophin beta 2)
- TNNC1 (troponin C1, slow skeletal and cardiac type)
- TNNC2 (troponin C2, fast skeletal type)
- TNNI1 (troponin I1, slow skeletal type)
- TNNI2 (troponin I2, fast skeletal type)
- TNNI3 (troponin I3, cardiac type)
- TNNT1 (troponin T1, slow skeletal type)
- TNNT2 (troponin T2, cardiac type)
- TNNT3 (troponin T3, fast skeletal type)
- TPM1 (tropomyosin 1)
- TPM2 (tropomyosin 2)
